# common wart

Organism: Mus musculus
Source: Alliance of Genome Resources disease annotations
Evidence codes: IEA electronic annotation

A viral infectious disease that results in infection located in skin, has material basis in human papillomavirus (types 2 and 4). This infection is characterized by a raised wart with roughened surface, most common on hands, but can grow anywhere on the body.

Associated genes (1):
- H2-Ab1 (histocompatibility 2, class II antigen A, beta 1): implicated via orthology, IEA based on HLA-DQB1 (Hsa)

Identifier: DOID:11165
Parent terms: is a Human papillomavirus infectious disease
